very long-chain fatty acid omega-hydroxylase activity
Homo sapiens, Gene Ontology annotations

Catalysis of the reaction: an omega-methyl-very-long-chain fatty acid + O2 + reduced [NADPH-hemoprotein reductase] = an omega-hydroxy-very-long-chain fatty acid + H+ + H2O + oxidized [NADPH-hemoprotein reductase]. A very long-chain fatty acid has an aliphatic tail containing more than 22 carbons.

Identifier: GO:0140692
Parent terms: is a fatty acid omega-hydroxylase activity
Aspect: molecular function
Evidence codes: IDA direct assay; IEA electronic annotation

Genes annotated directly (2):
- CYP4F3 (cytochrome P450 family 4 subfamily F member 3): enables, IDA PMID:18577768; IEA
- CYP4F2 (cytochrome P450 family 4 subfamily F member 2): enables, IEA
